Organism: Xenopus laevis
Source: Gene Ontology annotations
Aspect: biological process
Evidence codes: ISS sequence or structural similarity

Genes annotated directly (1):
- lrrc58.S (leucine rich repeat containing 58 S homeolog): acts upstream of or within, ISS

GO term: regulation of taurine biosynthetic process
Any process that modulates the rate, frequency or extent of taurine biosynthesis.
Identifier: GO:0062089
Parent terms: is a regulation of biosynthetic process; is a regulation of sulfur metabolic process
Regulates: regulates taurine biosynthetic process
